Gene set: Band 7 protein
Species: Homo sapiens
Database: Harmonizome dataset InterPro Predicted Protein Domain Annotations
Link: https://www.ebi.ac.uk/interpro/entry/IPR001107
Set type: protein domain
Association: protein-protein domain associations by sequence similarity to domain signatures
Measurement: association by computational motif search

Genes (11):
ERLIN1 NPHS2 STOM STOML1 STOML3 FLOT1 PHB2 ERLIN2 FLOT2 PHB1 STOML2
